Organism: Homo sapiens
Source: Harmonizome dataset GeneRIF Biological Term Annotations
Set type: biological term
Association: gene-biological term associations from literature-supported statements describing functions of genes
Measurement: association by literature curation

Genes (7):
PRPH GSN SNCAIP SOD1 SIAH1 ABCA3 SNCA

Set: bodylike
